# SPC110

Organism: Saccharomyces cerevisiae
Source: YeastEnrichr library PPI Hubs BioGRID 2018
Set type: interaction partners of the named gene

Genes (73):
MPT5, GPA1, STU2, SAK1, NUF2, BBP1, TUB4, GYP5, CRM1, NNF1, SGV1, PUF3, LGE1, CHM7, HHF1, CNM67, SPC72, SSB1, NAM7, SPC34, STE50, MSG5, NUP85, SPC29, SSK1,
SPC105, CCR4, CDC28, TCO89, CDC31, TUB2, SBP1, NIC96, PTC7, SPC25, TYE7, SPC98, SPC110, CDC14, TUB1, MUM2, RPO21, STU1, SPC24, SPC19, ESA1, SSA1, KAR3, SWE1, CMD1,
POM152, SFI1, SPC97, CDC5, MPS2, NAB2, YAF9, APC2, DHH1, NUD1, RCK2, KIP1, DOM34, SPC42, NDC80, CDC13, MLP2, HHF2, KIN4, BIM1, MPS1, STE7, RTS3
